ATRX (ATRX chromatin remodeler)
Homo sapiens, TransmiR v3, ChIP-seq

Level 1: binding at a predicted promoter (48):
- hsa-mir-10396a
- hsa-mir-10401
- hsa-mir-11401
- hsa-mir-1183
- hsa-mir-1184-2
- hsa-mir-12114
- hsa-mir-12136
- hsa-mir-1302-10
- hsa-mir-1302-3
- hsa-mir-144
- hsa-mir-1538
- hsa-mir-2276
- hsa-mir-3188
- hsa-mir-3648-1
- hsa-mir-3648-2
- hsa-mir-3649
- hsa-mir-365b
- hsa-mir-3675
- hsa-mir-3680-1
- hsa-mir-3941
- hsa-mir-4273
- hsa-mir-4289
- hsa-mir-4477a
- hsa-mir-4477b
- hsa-mir-4496
- hsa-mir-451a
- hsa-mir-4648
- hsa-mir-4672
- hsa-mir-4678
- hsa-mir-4725
- hsa-mir-4732
- hsa-mir-6516
- hsa-mir-6529
- hsa-mir-663a
- hsa-mir-6724-1
- hsa-mir-6724-2
- hsa-mir-6724-3
- hsa-mir-6731
- hsa-mir-6741
- hsa-mir-6829
- hsa-mir-6836
- hsa-mir-6859-2
- hsa-mir-6861
- hsa-mir-6866
- hsa-mir-6883
- hsa-mir-7-3
- hsa-mir-8063
- hsa-mir-92b

Level 2: binding at a promoter supported by high-throughput data (25):
hsa-mir-1238, hsa-mir-1278, hsa-mir-1302-5, hsa-mir-146a, hsa-mir-3121, hsa-mir-3142, hsa-mir-3146, hsa-mir-3611, hsa-mir-3910-2, hsa-mir-4485, hsa-mir-4506, hsa-mir-4651, hsa-mir-486-1, hsa-mir-548d-1, hsa-mir-571, hsa-mir-584, hsa-mir-620, hsa-mir-628, hsa-mir-648, hsa-mir-6776, hsa-mir-6802, hsa-mir-6803, hsa-mir-6804, hsa-mir-6859-3, hsa-mir-765
